# hereditary hypercarotenemia and vitamin A deficiency

Organism: Homo sapiens
Source: GenCC gene-disease validity submissions

Genes (1):
- BCO1 (beta-carotene oxygenase 1): limited (unknown, Labcorp Genetics (formerly Invitae)) PMID:17951468 PMID:27980096; supportive (autosomal dominant, Orphanet) PMID:17951468

Identifier: MONDO:0007272
